Set: GOCC_TUMOR_NECROSIS_FACTOR_RECEPTOR_SUPERFAMILY_COMPLEX
Species: Homo sapiens
Database: MSigDB 2026.2.Hs, GO cellular component
Description: tumor necrosis factor receptor superfamily complex
Exact source: GO:0002947

Members (14):
- RIPK1 (receptor interacting serine/threonine kinase 1)
- LTA (lymphotoxin alpha)
- LTBR (lymphotoxin beta receptor)
- TRAF2 (TNF receptor associated factor 2)
- TNF (tumor necrosis factor)
- TRAF5 (TNF receptor associated factor 5)
- TNFSF14 (TNF superfamily member 14)
- TNFRSF14 (TNF receptor superfamily member 14)
- TNFRSF1A (TNF receptor superfamily member 1A)
- LTB (lymphotoxin beta)
- TRADD (TNFRSF1A associated via death domain)
- BIRC2 (baculoviral IAP repeat containing 2)
- BIRC3 (baculoviral IAP repeat containing 3)
- TNFRSF1B (TNF receptor superfamily member 1B)
